TWIST2 (twist family bHLH transcription factor 2)
Homo sapiens, ChEA3, ARCHS4 co-expression library

Content: the 300 genes whose expression follows the factor's most closely across public RNA-seq samples

Co-expressed genes (300):
CD248, ADAM33, FBLN2, MRGPRF, COL6A2, CEMIP, ADGRA2, VASN, MXRA8, MMP2, COL6A1, PODN, PCOLCE, RECK, PRRX2, EFEMP2, ACKR4, GREM1, PDGFRB, FBLN5, EHD2, LOX, SLIT3, FSTL1, OSR2,
COL1A1, MRC2, LOXL1, FBLN1, CLMP, COL1A2, RCN3, COL12A1, TIMP2, GAS6, CAVIN1, TMEM119, IGFBP4, FBN1, C1R, THBS2, PRRX1, DDR2, MKX, NFATC4, TNFRSF11B, FRMD6, VEGFC, THY1, EMILIN1,
COL16A1, PAMR1, PARVA, LAMB2, MXRA5, COL6A3, TRAM2, SERPINH1, FKBP9, CYBRD1, CPZ, BDKRB2, CTSK, SYDE1, WNT5B, CREB3L1, LAMA4, CCDC80, EXT1, DCN, IGFBP6, LOXL2, EVC, C1S, LAMC1,
ADAMTS2, FKBP10, CDH11, CKAP4, LRP1, ISLR, KANK2, PTX3, SH3PXD2A, ANGPTL2, GPR176, SULF1, LTBP2, COL5A1, WNT5A, SSC5D, MYL9, ITGBL1, PTGIS, LGALS1, PTK7, QSOX1, MYO1C, PSG5, IL1R1,
THBS1, HEG1, ADAMTSL1, ALDH1L2, AEBP1, COPZ2, GPX8, NID1, TNC, EVA1B, LPAR1, TPM4, CAV1, TWIST1, TSPAN4, SCARF2, CALU, KCNK2, MASP1, TWSG1, ANTXR1, FN1, PLPP3, ECM1, ADM,
MFGE8, RRAS, CAVIN3, P3H3, ADAMTS1, CD151, MYLK, FAM180A, TGFB1I1, FGF2, NBL1, PCDH18, IGFBP3, KIRREL1, SOD3, WNT2, PXDN, MFAP4, CRIM1, ITGB1, COL15A1, HOXA11, SVEP1, LAYN, ZCCHC24,
LRRC15, NT5E, SEPTIN11, TRNP1, PALM2AKAP2, CALD1, MARVELD1, AMOTL2, NID2, TBX3, ATP2B4, MFAP5, CYB5R3, MYOF, DRAM1, MMP14, RAB11FIP5, CD81, GAS1, SELENOM, SNAI2, GNG12, TAGLN, NGF, DAB2,
SPARC, PXDC1, NDST1, STC2, ADGRD1, DKK3, CNOT12, NEK7, NIBAN2, TMEM47, ITGB5, LIMA1, MEGF6, BMP1, CRTAP, OSMR, KDELR3, SERPINE2, MME, ABL1, NFIX, CPXM2, IGFBP5, CLIC4, CCN1,
PLOD1, SLC12A4, MXRA7, TPM2, PLAC9, SRPX, RARG, TBX18, FGF7, PCDHGB5, FAM114A1, CHPF2, ELN, CLDN11, ITGA11, ALPK2, ATP8B2, ADAMTS5, HDLBP, SORBS3, VIM, TGFBI, CTHRC1, SNX33, MEDAG,
ACTN1, PHLDA3, CCBE1, OXTR, GLT8D2, TUBB6, OSR1, RCN1, CXCL12, USP53, CERCAM, COL5A2, TEAD1, CCDC71L, LAMB1, DLC1, GALNT5, TRIOBP, SGCD, HSPB6, PDLIM7, LAMA2, GPC1, NNMT, LRRC32,
SASH1, A4GALT, RPS6KA2, FERMT2, GLIS1, COLEC12, FOXD1, SDF4, AFAP1, LTBP1, MSRB3, DSEL, ZNF469, IL6ST, CTIF, B3GNT9, PKD2, COL3A1, CCN5, C1QTNF1, SH3BP4, CYTH3, DPT, CLEC3B, EMP1,
RHBDF1, RAB23, AHRR, SMPD1, ZBTB47, JCAD, RAB34, SNX18, FOXL2, XG, LARP6, ANXA5, PRSS12, SEC61A1, ATP10A, BAG2, BMPER, FZD2, FGF5, VGLL3, LAMP1, SOCS5, GBE1, LAPTM4A, OAF
